Organism: Schizosaccharomyces pombe
Source: PomBase single-locus phenotype annotations

Genes whose perturbation gives this phenotype (1):
- itr1 (myo-inositol transmembrane transporter Itr1): itr1delta (deletion, Enzyme assay data) PMID:9560432

Phenotype: normal myo-inositol import
A cellular process phenotype observed in the vegetative growth phase of the life cycle in which myo-inositol import into the cell is normal (i.e. indistinguishable from wild type).
Identifier: FYPO:0001072
Synonyms: normal myo-inositol import across plasma membrane; normal myo-inositol import during vegetative growth; normal myo-inositol import into cell; normal myo-inositol uptake
Parent terms: is a normal transport
